fatty acid beta-oxidation using acyl-CoA oxidase
Aspergillus nidulans FGSC A4, Gene Ontology annotations

A fatty acid beta-oxidation pathway in which the initial step, which converts an acyl-CoA to a trans-2-enoyl-CoA, is catalyzed by acyl-CoA oxidase; the electrons removed by oxidation pass directly to oxygen and produce hydrogen peroxide, which is cleaved by peroxisomal catalases. Fatty acid beta-oxidation begins with the addition of coenzyme A to a fatty acid, and ends when only two or three carbons remain (as acetyl-CoA or propionyl-CoA respectively).

Identifier: GO:0033540
Parent terms: is a fatty acid beta-oxidation
Aspect: biological process
Evidence codes: IBA biological aspect of ancestor; IEA electronic annotation; ISO sequence orthology

Genes annotated directly (3):
- ANIA_06765 (acyl-CoA oxidase aoxB): involved in, IBA
- ANIA_06752 (acyl-CoA oxidase aoxA): involved in, IBA; IEA
- mfp (bifunctional hydroxyacyl-CoA dehydrogenase/enoyl-CoA hydratase FOX2): acts upstream of or within, ISO PMID:15554960
